Organism: Rattus norvegicus
Source: MSigDB C2, Enrichment Map gene sets
Note: members projected from human orthologs

Genes (16):
Mapk1, Hck, Plcb1, Kcna1, Kcna2, Adcy1, Dnm1, Map2k2, Arrb1, Raf1, Hras, Map2k1, Kcna3, Mapk3, Grk2, Fgr

Pathway: BIOCARTA_BARRESTIN_SRC_PATHWAY
